Organism: Mus musculus
Source: Enrichr library Allen Brain Atlas
Set type: genes expressed above or below the brain average in a brain structure
Resource: http://www.brain-map.org/

Up-regulated or higher (301):
Abcc12, Abcg2, Accs, Acoxl, Acrbp, Adamts2, Adamts1, Adat2, Adh7, Ahnak, Aif1l, Akr1b10, Alg9, Alox15, Ano1, Antxr2, Arf6, Arg1, Arhgap17, Arhgap4, Arrdc5, Arsk, Aspn, Atg7, Avpr2,
B3gnt8, Bcs1l, Bet1, Bmal2, Bpifa2, Bpifb6, Btc, C11ORF53, C11ORF84, C19ORF81, C2, C6ORF211, Capza3, Carhsp1, Ca3, Caskin2, Cav1, Ccl22, Ccnb1, Ccs, Cd209a, Cd74, Cdc14a, Cdh23, Cdkal1,
Cdkl4, Ceacam20, Cela1, Cfap68, Chic2, Cnga2, Cnn1, Col5a2, Cpvl, Crx, Cryba1, CSHL1, Scp2, Cyp1b1, Cyp2e1, D2hgdh, Dbt, Deptor, Det1, Dhrs1, Dnajc24, Dnase1l3, Dok7, Dpy19l2, Dtymk,
Dusp19, Dydc1, Eaf2, Efhd1, Elmo1, Elof1, Emilin2, Emp3, Enam, Esco2, Fancc, Fank1, Fars2, Fastkd5, Fbxl4, Fbxo32, Fez2, Ffar2, Fgd6, Fgfr1, Fhl5, Fkbp11, Foxf1, Foxs1, G3bp1,
Galk1, Gdpd3, Gfi1, Gfpt2, Ggn, Ghrl, Gjb3, Gk2, Gnb1l, Gngt1, Gngt2, Gnpda2, Gpr55, Gpx5, Gpx7, Grhpr, Grin2d, Gtf2a2, Gtpbp10, Haus4, Haus8, Hgd, Hhat, Hif3a, HIST2H3A,
HLA-A, Hmg20b, Hook3, Hoxc10, Hspg2, Htr3b, Il1rl2, Il20ra, Ints9, Itgb5, Itih5, Itpripl1, Kdm2b, Kel, Klkb1, Krt14, Lama1, Lat, Ldlrad3, Ldlrap1, Letmd1, Lipm, Lmbr1l, Loxl2, Lrfn3,
Lsm12, Lsm2, MAGEA11, Magt1, Mapkap1, Marveld2, Matn1, Mdk, Mettl21a, Mfsd2a, Mrpl21, Msln, Mtmr10, Mtrr, Mustn1, Myh3, Myh7, Myl9, Mylk, Myom1, Naaladl2, Nek5, Neurog3, Nfkb2, Nfu1,
Nfyc, Nipsnap3a, Nkain4, Nlrp5, Nos2, Notch3, Npc1l1, Nrg4, Nudcd1, Nudt1, Nup42, Ocel1, Odam, Oma1, Or51e1, Osbpl5, Pafah2, Papln, Parp12, Parvg, Pdzk1, Pfn4, Ggt1, Phf23, Pign,
Plekho2, Plin4, Pms1, Pold2, Popdc2, Pou2af1, Pou5f1, Ppih, Prmt6, Prr11, Psmg2, Pygl, Qpct, Rab8a, Rassf2, Rbbp8, Rbm17, Rbmx2, Rbpms2, Retsat, Rhog, Rida, Riok1, Rnase4, Rnf139,
Rnf213, Rnf40, Rps13, Rsbn1l, Rtn2, Sass6, Sdr16c5, Sell, Sephs1, Serpini2, Sft2d2, Sgk2, Spp1, Shroom1, Slamf7, Slc16a3, Slc17a2, Slc22a6, Slc26a11, Slc28a2, Slc4a1, SLCO1A2, Sned1, Snx20, Sstr1,
St6galnac4, Strc, Sun3, Suv39h2, Syt15, Sytl4, Tada2a, Tap1, Tars1, Tas1r1, Tasp1, Tcf21, Tcirg1, Tek, Thbd, Tlr2, Tmc1, Tmc6, Tmem125, Tmem219, Tmem38b, Tmem80, Tmtc4, Tnfrsf14, Tnfrsf17,
Tnfsf14, Tnn, Trim39, Trim50, Trim68, Txnrd2, Ube2g2, UGT2B28, Unc119, Upk1b, Upk3b, Uxt, Vav1, VN1R4, Vwa1, Vwf, Wdhd1, Wdr46, Wdr72, Wfdc8, Xirp2, Ythdf2, Zbtb11, Zfp263, Zfp770,
ZNF726

Down-regulated or lower (300):
Acap3 Acsl4 Adgrl3 Adsl Ajap1 Amigo1 Ankrd46 Ankrd6 Anks1b Ap1g1 Ap3b1 Ap3b2 Arf4 Arhgap20 Arhgef11 Astn1 Atg2b Atp5f1a Atp6ap2 Atp6v0a2 Atp6v0c Birc6 Bpnt1 Bpnt2 C1ORF95
Ca11 Ca8 Cacna1g Cacna2d4 Cacnb1 Camk1 Caskin1 Ccdc47 Cdh18 Cdk10 Celsr3 Clk2 Clstn2 Cnbp Cog7 Cops8 Coq9 Cpsf7 Csde1 Csmd3 Ctrc Cux2 Cwc22 Cyld Dagla
Dbnl Dctn4 Ddost Dennd4c Dennd5b Dlg2 Dlk2 Dnajc27 Dpep2 Dtl Dtx3 Dydc2 E2f1 Eef2 Eif3h Eif4e3 Eif4g3 Elp3 Epha6 Faf2 Fam120b FCGR1A Fer1l5 Fgf13 Fgf14
Fggy Fhl1 Fktn Flrt3 Frmd4a Fstl4 Fxr2 Fxyd7 Gabbr1 Gabrg2 Gabrg3 Gad1 Gad2 Galnt14 Galntl6 Ganab Garnl3 Gas2l3 Gdpd1 Gfra2 Glipr2 Gnl3l Gpr162 Gpr35 Gprasp1
Grem2 Gria1 Gria4 Grik2 Grip1 Gripap1 Grm7 Hdac3 Hectd2 Hgs Hnrnpc Hoxc9 Hprt1 Hps1 Hs6st2 Hspbap1 Hus1b Ifit2 Ift88 Il18rap INS Kansl2 Kansl3 Katnal2 Kcnc1
Kcnk7 Kctd20 Khdrbs2 Klc1 Klhl26 Krtcap3 Kynu L3mbtl3 Lag3 Lancl3 Lbx1 Ldha Lilra5 Lin9 Ly6g5b Ly6h Lypd1 Magel2 Man1b1 Map3k12 Matn3 Mdc1 Mdh1 Med17 Mfsd11
Mrtfa Msrb3 Mta1 Mtch1 Mthfs Mtmr3 Nalf1 Napa Ncoa3 Ndufa1 Ndufa9 Ndufs3 Nell2 Nln Nrg3 Nt5dc3 Nwd1 Ocm Omd Ophn1 Or8d4 Oxnad1 Panx1 Park7 Pcdh17
Pcdh20 Pcdhgc4 Pdap1 Pea15a Pex11b Pgrmc2 Phax Pigx Pitx1 Pja1 Pja2 Plac8l1 Plk5 Plxdc2 Ppp1r11 Ppp2r2c Pramel13 Prpsap2 Prrg3 Psma5 Psmd6 Psme1 Rab14 Rab28 Rab3c
Ralgapb Rangap1 Rcan1 Rcn1 Reep2 REG1B Reps1 Rims3 Rln1 Rnf215 Rpgrip1 Rph3a Rtl5 Rtn1 Ruvbl1 Rwdd2a Samd14 Scrn1 Sdhb Sema5a Serac1 Sergef Sesn3 Setdb1 Sez6l Sh2b1
Sh2d5 Sh2d7 Sh3pxd2b Sh3rf1 Shank2 Shisa7 Slc1a2 Slc22a15 Slc25a12 Slc35d3 Slc35f1 Slc35f3 Slc7a7 Slc9a4 Slitrk1 Slitrk3 Sntg1 Snx30 Snx31 Snx33 Sorcs1 Spen Sphkap Spock2 Sra1
Srek1 St13 St8sia3 St8sia4 Stac2 STRA13 Sub1 Susd4 Tbk1 Tcea2 Tcf20 Tfrc Tm2d2 Tmc4 Tmem11 Tmem201 Tmem38a Tmem68 Tmem91 Tmod1 Tmub2 Tnfaip8 Topors Trim44 Trub1
Tspan3 Ttc1 Tubgcp4 Uggt2 Umodl1 Usp36 UTP14C Vps36 Vstm2b Vwc2 Wdr17 Wdr77 Xkr9 Xrn2 Zbtb38 Zcchc18 Zdhhc17 Zeb1 Zfp451 Zfp641 Zfp664 Zfr2 Zmiz1 Zmym5

Gene list: r2 part of lateral pontine nuclei
